Dappa
Caenorhabditis elegans, Alliance of Genome Resources curated wild-type expression

embryonic cell

Identifier: WBbt:0006081
Parent terms: is a embryonic cell

Genes expressed here (2):
- pes-1 (Forkhead box protein pes-1): (Nematoda Life Stage, in situ reporter) PMID:8162851
- fkh-2 (Forkhead box protein fkh-2): (Nematoda Life Stage, in situ reporter) PMID:11044397
